Organism: Homo sapiens
Source: Harmonizome dataset GAD Gene-Disease Associations
Set type: disease
Association: gene-disease associations curated from genetic association studies
Measurement: genetic association by data aggregation from genome-wide association and other genetic association studies

Genes (20):
- CR2 (complement C3d receptor 2)
- CYP2A13 (cytochrome P450 family 2 subfamily A member 13)
- CYP2A6 (cytochrome P450 family 2 subfamily A member 6)
- GSTM1 (glutathione S-transferase mu 1)
- GSTT1 (glutathione S-transferase theta 1)
- HLA-A (major histocompatibility complex, class I, A)
- HLA-B (major histocompatibility complex, class I, B)
- HLA-DPB1 (major histocompatibility complex, class II, DP beta 1)
- HLA-DQA1 (major histocompatibility complex, class II, DQ alpha 1)
- HLA-DQB1 (major histocompatibility complex, class II, DQ beta 1)
- HLA-DRB1 (major histocompatibility complex, class II, DR beta 1)
- HLA-E (major histocompatibility complex, class I, E)
- HSPA1B (heat shock protein family A (Hsp70) member 1B)
- IL10 (interleukin 10)
- IL18 (interleukin 18)
- MICA (MHC class I polypeptide-related sequence A)
- NAA80 (N-alpha-acetyltransferase 80, NatH catalytic subunit)
- NQO1 (NAD(P)H quinone dehydrogenase 1)
- PIGR (polymeric immunoglobulin receptor)
- TNF (tumor necrosis factor)

Gene set: nasopharyngeal cancer
disease cluster belonging to disease group cancer (Genetic Association Database)
